SP1 (Sp1 transcription factor)
Homo sapiens, LncTarD

Positively regulated targets (26):
- AC093818.1: Gastric cancer, transcriptional regulation, cell invasion(+);cell migration(+);cell metastasis(+); PMID 31988283
- AGAP2-AS1 (AGAP2 antisense RNA 1): Gastric cancer, transcriptional regulation, cell proliferation(+);cell invasion(+); PMID 28209205
- CASC11 (cancer susceptibility 11): Malignant glioma, transcriptional regulation, tumorigenesis(+);cell proliferation(+);cell migration(+);cell growth(+); PMID 31121483
- HCP5 (HLA complex P5): Osteosarcoma, cell proliferation(+);epithelial to mesenchymal transition(+); PMID 30554864
- ILF3-DT (ILF3 divergent transcript): Osteosarcoma, transcriptional regulation, cell proliferation(+);cell migration(+);cell invasion(+);apoptosis process(-); PMID 30819403
- LINC00313 (long independently transcribed non-coding RNA 313): Papillary thyroid carcinoma, transcriptional regulation, cancer progression(+); PMID 30779082
- LINC00511 (long independently transcribed non-coding RNA 511): Malignant glioma, transcriptional regulation, cell proliferation(+);cell invasion(+);tumor growth(+); PMID 30973678
- LINC00665 (long independently transcribed non-coding RNA 665): Lung adenocarcinoma, transcriptional regulation, cell migration(+);cell proliferation(+);cell metastasis(+);epithelial to mesenchymal transition(+);ERK signaling pathway(+); PMID 30692511
- LINC00673 (long independently transcribed non-coding RNA 673): Gastric cancer, transcriptional regulation, oncogenic role(+); PMID 28214253
- LINC01232 (long independently transcribed non-coding RNA 1232): Pancreatic cancer, cell proliferation(+);cell migration(+); PMID 31541081
- LINC01234 (long independently transcribed non-coding RNA 1234): Non-small cell lung cancer, transcriptional regulation, cancer progression(+);colony formation(+);cell metastasis(+);cell growth(+);apoptosis process(-); PMID 31106421
- LINC01638 (long independently transcribed non-coding RNA 1638): Non-small cell lung cancer, cell proliferation(+);apoptosis process(-); PMID 31696478
- LMCD1-AS1 (LMCD1 antisense RNA 1): Osteosarcoma, transcriptional regulation, cell proliferation(+);cell migration(+);cell invasion(+);epithelial to mesenchymal transition(+); PMID 32248969
- LUCAT1 (lung cancer associated transcript 1): Cervical cancer, transcriptional regulation, cell proliferation(+);colony formation(+);cell migration(+);cell invasion(+);epithelial to mesenchymal transition(+); PMID 30831032
- MALAT1 (metastasis associated lung adenocarcinoma transcript 1): Hepatocellular carcinoma, transcriptional regulation, cell metastasis(+); Lung cancer, cell growth(+);cell metastasis(+); Cervical cancer, transcriptional regulation, cell proliferation(+);cell migration(+);cell invasion(+);cell growth(+); PMID 26352013, 25773124, 34659524
- NORAD (non-coding RNA activated by DNA damage): Non-small cell lung cancer, transcriptional regulation, cancer progression(+); PMID 31566716
- PANDAR (promoter of CDKN1A antisense DNA damage activated RNA): Retinoblastoma, transcriptional regulation, cell growth(+);apoptosis process(-); PMID 29778422
- POU3F3 (POU class 3 homeobox 3): Cervical cancer, transcriptional regulation, cell proliferation(+);cell invasion(+); PMID 31252264
- PVT1 (Pvt1 oncogene): Diabetic cataract, transcriptional regulation, cell proliferation(+);apoptosis process(+); PMID 31755246
- SAMMSON (survival associated mitochondrial melanoma specific oncogenic non-coding RNA): Papillary thyroid carcinoma, cell proliferation(+);cell metastasis(+);cell invasion(+);tumorigenesis(+); PMID 31478331
- SEMA3B-AS1 (SEMA3B antisense RNA 1): Gastric cardia adenocarcinoma, transcriptional regulation, cancer progression(-); Esophagus squamous cell carcinoma, DNA methylation, cell viability(-);cell invasion(-); PMID 30656427, 30915595
- SNHG1 (small nucleolar RNA host gene 1): Papillary thyroid carcinoma, transcriptional regulation, cell growth(+);cell proliferation(+);cell invasion(+); PMID 31791587
- SNHG12 (small nucleolar RNA host gene 12): Glioblastoma, transcriptional regulation, chemoresistance(+); PMID 32039732
- SNHG4 (small nucleolar RNA host gene 4): Prostate cancer, transcriptional regulation, cancer progression(+);cell metastasis(+);cell growth(+); Prostate cancer, transcriptional regulation, cancer progression(+);cell migration(+);cell growth(+);cell invasion(+); PMID 31608997
- THAP7-AS1 (THAP7 antisense RNA 1): Gastric cancer, interact with protein, cancer progression(+); PMID 34608273
- TINCR (TINCR ubiquitin domain containing): Colorectal cancer, transcriptional regulation, cell proliferation(+);cell migration(+);cell invasion(+);cancer progression(+); PMID 30853664

Negatively regulated targets (2):
- CDKN2B-AS1 (CDKN2B and CDKN2A antisense cis and trans regulatory RNA 1): Hepatocellular carcinoma, transcriptional regulation, apoptosis process(+); PMID 25966845
- HOTTIP (HOXA distal transcript antisense RNA): Osteosarcoma, cell proliferation(+);cell migration(+);cell invasion(+);cell viability(+); PMID 32634265
